GO term: mismatch repair involved in maintenance of fidelity involved in DNA-dependent DNA replication
Species: Macaca mulatta
Database: Gene Ontology annotations
Description: A mismatch repair process that corrects errors introduced that ensures the accuracy of DNA replication.
Identifier: GO:0070716
Parent terms: is a mismatch repair; part of DNA-templated DNA replication maintenance of fidelity
Child terms with annotated genes: ribonucleotide excision repair (1)
Aspect: biological process
Evidence codes: IEA electronic annotation

Genes annotated directly (1):
- MCM9 (minichromosome maintenance 9 homologous recombination repair factor): involved in, IEA

Further genes annotated to more specific terms (1):
- RNASEH2A (ribonuclease H2 subunit A)
